Organism: Homo sapiens
Source: Harmonizome dataset DisGeNET Gene-Disease Associations
Set type: disease
Association: gene-disease associations curated from genetic association studies
Measurement: genetic association by data aggregation from genome-wide association and other genetic association studies

Genes (18):
- ATN1 (atrophin 1)
- CLEC7A (C-type lectin domain containing 7A)
- DISC1 (DISC1 scaffold protein)
- IFNA1 (interferon alpha 1)
- IFNA13 (interferon alpha 13)
- IL18 (interleukin 18)
- IL6 (interleukin 6)
- IRAK4 (interleukin 1 receptor associated kinase 4)
- LTBR (lymphotoxin beta receptor)
- MT-CO2 (mitochondrially encoded cytochrome c oxidase II)
- MYD88 (MYD88 innate immune signal transduction adaptor)
- PTGS2 (prostaglandin-endoperoxide synthase 2)
- SHARPIN (SHANK associated RH domain interactor)
- STAT3 (signal transducer and activator of transcription 3)
- TLR2 (toll like receptor 2)
- TLR3 (toll like receptor 3)
- TLR4 (toll like receptor 4)
- TLR9 (toll like receptor 9)

Set: Myd88 Deficiency
Link: https://www.disgenet.org/browser/0/1/0/C2677092
